Organism: Homo sapiens
Source: Harmonizome dataset PFOCR Pathway Figure Associations 2023
Set type: pathway

Genes (31):
- CCL22 (C-C motif chemokine ligand 22)
- CCKAR (cholecystokinin A receptor)
- MNDA (myeloid cell nuclear differentiation antigen)
- FGF9 (fibroblast growth factor 9)
- IRF7 (interferon regulatory factor 7)
- CXCL10 (C-X-C motif chemokine ligand 10)
- SP110 (SP110 nuclear body protein)
- OAS2 (2'-5'-oligoadenylate synthetase 2)
- PLSCR1 (phospholipid scramblase 1)
- LGALS9 (galectin 9)
- AIM2 (absent in melanoma 2)
- IFNA1 (interferon alpha 1)
- OAS1 (2'-5'-oligoadenylate synthetase 1)
- STAT1 (signal transducer and activator of transcription 1)
- DBP (D-box binding PAR bZIP transcription factor)
- CCL20 (C-C motif chemokine ligand 20)
- RORA (RAR related orphan receptor A)
- XCL1 (X-C motif chemokine ligand 1)
- SP100 (SP100 nuclear body protein)
- CXCL9 (C-X-C motif chemokine ligand 9)
- SNAP23 (synaptosome associated protein 23)
- RSAD2 (radical S-adenosyl methionine domain containing 2)
- CASP4 (caspase 4)
- GAS2 (growth arrest specific 2)
- SOCS2 (suppressor of cytokine signaling 2)
- NMI (N-myc and STAT interactor)
- CCL2 (C-C motif chemokine ligand 2)
- UBD (ubiquitin like modifier D)
- CCRL2 (C-C motif chemokine receptor like 2)
- CORT (cortistatin)
- NCR3 (natural cytotoxicity triggering receptor 3)

Set: PMC1964512__F3
Type I IFN innate immune response to adenovirus-mediated IFNG gene transfer contributes to the regression of cutaneous lymphomas (Pathway Figure Optical Character Recognition, )
Study: PMC1964512
Link: https://pfocr.wikipathways.org/figures/PMC1964512__F3.html
